Set: KDM1A
Species: Homo sapiens
Database: Harmonizome dataset Pathway Commons Protein-Protein Interactions
Description: lysine (K)-specific demethylase 1A. This gene encodes a nuclear protein containing a SWIRM domain, a FAD-binding motif, and an amine oxidase domain. This protein is a component of several histone deacetylase complexes, though it silences genes by functioning as a histone demethylase. Alternative splicing results in multiple transcript variants. [provided by RefSeq, Apr 2009] (NCBI Entrez Gene Database, 23028)
Link: http://www.ncbi.nlm.nih.gov/gene/23028
Set type: interacting protein
Association: protein-protein associations from low-throughput or high-throughput protein-protein interaction data
Measurement: association by data aggregation

Genes (1399):
EXOC7, SLC4A1AP, ZFR, PAXIP1, GSTCD, CREB3L2, TSLIG3A, CDC20, DNTTIP1, MTA3, H2BC1, STK25, CACUL1, PSMD13, SUPV3L1, RPS20, TTC33, KPNB1, KRT19, SCAF8, DNAAF4, NFKB2, NCOR2, RNF17, PSMD2,
NAP1L1, EP300, MTO1, LYL1, TRRAP, ARFIP1, PARD3, SFPQ, SHC1, MPP2, INTS8, CSK, VPS11, CDK2AP1, SACK1D, CDK2AP2, NR2C2, CDCA4, IPO5, RPLP2, TNPO1, SRRM1, ALPI, DEFA1, EPB41L3,
RPL36, BATF, ASB10, RAE1, SRSF2, MAP2K3, RPS3, HDAC6, ZMYM3, METTL27, MED12L, C8orf74, ADNP, LAS1L, KNL1, DNMT1, ILF2, VRK1, MAGEE2, ARF5, KANK1, ZNF581, CNOT1, ASCC2, SLC25A4,
MTREX, CHD3, C18orf54, FHOD1, TEX9, NEK9, CEP70, H2AC21, TRIM11, RING1, UTP14A, POLR3D, ZFP28, DNTTIP2, DHX15, INTS12, ITPK1, PSTPIP2, RBM17, CTNND1, WWP2, EIF3M, OIP5, WDR5, RCN1,
AURKB, PSMC2, TWF1, TRAF4, H2BC21, EIF3F, MAP2K4, SMARCC1, SMARCC2, SYNCRIP, ARID4A, GTPBP2, GSDME, POLR2A, PBRM1, SMURF2, PURA, UBA52, KIF11, MVP, DIAPH1, ELOF1, RAD18, RBMX, SUV39H1,
RBM7, PTBP1, SNRNP40, CCT6A, TUBB, H3-4, UBE2N, RANBP2, KPNA4, STAB1, BUB1B, RPS23, RPL14, TLN1, RAVER1, HSPA1B, ENAH, LRWD1, SLC25A5, DICER1, BRCA1, SOCS6, TCERG1, HDAC1, RPS8,
EEF1A2, ZMYM2, SCRIB, EBNA1BP2, BCAS2, NELFCD, PRKDC, ATAD3B, UBL4A, PABPN1, EIF4G2, KASH5, TOP3A, KDM5B, CCDC74A, MAMDC2, KDM5A, EIF2S3, GATAD2B, ZNF827, HNRNPK, KAT2A, PRKAG1, GFI1, SH3GLB2,
KRT7, CDK3, GSK3B, EXOSC6, TSC1, DNAJB11, ZNF436, SNRPB2, UBR4, H2AC1, DOCK5, NR2F2, METTL18, EXOC4, CPSF1, IGF2BP3, TTK, SRSF6, RPL4, EEFSEC, BRIX1, PDCD10, PLAA, DNAJB2, VPS51,
TUBA1A, CDCA5, HSPA5, HHIP, UBR5, ZNF451, CHD1L, TBL1XR1, PLK1, EIF4A1, DNAJA1, HSPA8, CCT2, CSNK2B, NT5C2, CTTNBP2NL, CCDC9, DIAPH3, ELF2, TSACC, MBD4, MYO1C, SLC2A1, NACC1, DSP,
MCPH1, H2AC12, DDB1, BAG2, NIBAN2, AFG2B, PSMC3, RPL23, WDR83, STT3A, CCT3, ZNF512B, INTS2, SART1, DYNC2I2, SUMO2, H4C6, NOLC1, RPL32, UTP18, SRP68, CDK12, SRSF1, ATP2A3, MBD2,
HSPA12A, GTF3C3, MALT1, CCDC172, TUBG1, KRT6B, SSX2IP, MYCBP2, CDC27, EIF3I, MIER2, HNRNPA2B1, ID2, PPP2R1B, NUP37, RBM34, SEC23A, SIN3A, SMN2, TRPS1, E2F3, TNRC6B, HELLS, EED, IQGAP1,
AP1B1, BRMS1L, USP11, TCF7L2, RPL7, YTHDC2, TRIM23, CDYL, DHX9, H2AC20, RFX5, TSR1, ATP2A2, PSMD1, CTBP2, RPS6, H2AJ, PHF20L1, PNN, ATRX, H2BC9, SMARCA2, PRMT5, DDX17, KPNA3,
EHMT2, FIGNL1, CAPZA1, PAXBP1, H3-5, HSP90AB1, CHCHD2, SF3A1, RPA3, EML3, ATP1A1, POLE, TMED7, EZH2, TBL1X, TP73, KRT33B, H2AC4, PPP6R3, ATG2B, TTF2, NUP107, PPP1R12A, SHROOM3, SETDB1,
H2BC11, OFCC1, MRPS28, EIF4A2, PRAME, AHCTF1, GATAD1, PRPF8, WIZ, COPS3, IL16, GTF3C1, SMC1A, PKN2, CCDC90B, CSNK2A1, RNF130, HBS1L, NOP2, RFC5, SEPTIN7, FBXO30, SAP30L, TPR, GSE1,
PDCD6IP, YWHAE, TLN2, MELK, DHX33, HEATR1, ARCN1, PWWP2A, SYNE2, PHGDH, EXOC1, HOXA1, SAP30, TNXB, UBA3, EIF2B4, TNFAIP2, PSMC5, ASXL1, YEATS4, TOX4, GTF3C4, WRN, TCF3, GMPS,
H2AC14, PPP2CB, RPL24, RHOT1, DCTN2, MTA1, SIRT7, C8orf48, INTS3, CAPZB, SNRPE, USP24, RBM39, DYNLL2, OXSR1, NUP98, H3C15, DNAJC13, MYC, PARVB, H2BC12, HSPD1, FUS, RPL30, EDC4,
RPS27L, DYNC1LI2, THOC2, CCT7, BAIAP2, SNUPN, PKN1, FBXO38, KIF2C, NARS1, ATP5MF, PAK1, DDX20, YLPM1, TRUB1, DDX19A, BTRC, ADH5, NUF2, RPS15A, ZNF148, INTS13, MDN1, RPL18, NUP155,
NCAPG, RASSF2, CDC73, RTCB, RPS25, UNC119, GNB3, MAD1L1, EHMT1, CDK9, SF3A3, TFRC, SAP130, CCT4, VBP1, CLINT1, H2BC17, UPF2, GPC4, FYTTD1, SQSTM1, AGPS, SF3B3, TAF12, GTPBP4,
GDF9, CCDC74B, HNRNPC, SNX15, H2BC5, NMI, RPL27A, FNTA, NUP153, MTF2, SEC31B, IRS4, ISL1, ATP6V1B1, SPRY2, ACTR1A, MAP7, DEPDC7, NSF, NEURL4, EXOSC10, MAP2K7, HIRA, ANXA7, NR2C1,
COPG1, PRPF19, WDR18, ANLN, SLC27A4, BRD8, DDX39B, RPLP0, PPP1CA, FERMT1, COPB2, ANAPC2, H2BC13, WWP1, TAOK1, LENG8, EHD1, PDCD11, SMARCA5, GPAM, RFC4, YBX2, CCT5, H1-10, RPL10,
HDAC11, HNRNPH1, KANSL1, HERC2, ARID4B, MTPAP, TMED9, LDB1, RAD50, IDH2, MAGED2, ANKRD11, DDX3X, PRPF6, SEC23B, RPS14, CTTN, STX11, RAD21, SRP72, SEC61A1, ERLIN2, DYNC1LI1, GEMIN6, HMG20B,
PWP1, CTNNA1, RBM14, SINHCAF, NCAPH, RB1, DBF4B, KNSTRN, TUBA3E, MYL12A, CCNT1, DKC1, CNOT12, MNS1, MYO6, HDAC2, RBBP7, METTL21C, ITSN2, ACTB, ECI2, DDX41, NEFL, HJURP, TRIP13,
SKIC3, CAND1, ZNF217, C1QBP, SMC4, HADHB, SUGT1, HSPA9, SETX, ASB3, PARVA, AKAP8L, PLRG1, CTBP1, ARFGEF2, SREK1, RPL8, RFX1, TARDBP, RFC1, MRPL12, DOCK8, DCAF1, GPHN, ENOX2,
STX19, XRCC5, BCL11B, PABPC1, RALY, PRCC, COPG2, H1-3, AURKA, NDC80, PFDN5, MRPS23, PHF19, CEP57, EWSR1, PDCD5, UMPS, PUM2, BEND3, NSD2, E2F1, CALU, KPNA1, DYNC1I2, RPL18A,
CARD10, NUDC, DDA1, PFKM, SMC3, UBE2S, RXRB, SLC25A10, ATM, NDUFA8, SNRNP70, HNRNPA1, BRMS1, CBFA2T3, CSTF3, RBM12B-AS1, GEMIN2, SMARCB1, UNC45A, DNAJA2, UTP6, CAPG, PFKP, PFDN6, NRDC,
SMARCD1, RHOT2, TRIM27, ZBTB24, PRPF40A, TRAF3, KIF5B, CHD7, RPS19, ELP1, PPFIA1, GEMIN4, GCN1, POLR1C, LRRC47, KLF3, LMNA, PMF1, SUDS3, FAM151B, H2AC6, TRIM21, ZNF641, ZNF480, SF3B1,
ETF1, MORC3, ING1, ANKEF1, DHX8, SRP19, RPL22, DDX5, KTI12, MORF4L1, TAF5L, DCAF7, IKZF1, LUC7L2, KIFC3, RIF1, RCN2, PUM1, CENPQ, NOTCH3, CPSF3, TECR, SUPT16H, SNRPA, SEPTIN9,
SF3B2, SPAG5, KRT9, WAPL, PELO, AP1G2, WDR36, LOXL4, NQO2, SON, RERE, TMPO, RPS16, NDUFA10, ZC3HC1, PSMC4, RBM15, MTMR9, PIGR, SMARCAD1, DIDO1, VPS33A, TMEM33, UPF1, RANBP9,
MRPS22, ELAVL1, ATAD2, MYLIP, CUL1, ARB2A, TICAM2, SEC24C, SLU7, DNM2, PTBP2, RBPJ, USP10, UBA5, CLASP1, U2AF2, NOC2L, U2AF1, KRT17, PCBP2, BZW1, PARP1, RBM10, SEPTIN6, MED4,
TFIP11, NONO, PICALM, USO1, WRNIP1, HLTF, HDIP1, USP7, SP1, GTF3C2, CLP1, HNRNPM, RPL7A, ING2, ARID5B, APBB1IP, FANCI, AGO3, KMT2D, PHF21A, DAP3, CSE1L, DDX23, STK24, EIF3L,
AIFM1, COPS5, PHIP, TEX35, PSMC1, PGGT1B, SPTAN1, SEC16A, OPA3, MLC1, CCDC14, DMAP1, KIFBP, RIOK1, HSPB1, SKP1, BAZ1A, HSP90AA1, CNOT10, EIF2S1, ACADM, TWNK, ANXA11, ZCCHC17, UBD,
ZNF71, HDLBP, LBR, RAB13, HSPA4, MIER3, SPSB1, RPL31, RPL6, SERBP1, ABCF3, API5, STAG1, INTS6, SLC25A3, NSUN5, ADGRF5, CAD, XAB2, PPP6R1, HMG20A, BRD7, TTC27, DYNLL1, CPSF7,
MYH9, ETV5, HSD17B12, TUBGCP3, EIF3A, UBE2Q1, CCT8, RPL11, XRN2, NUP50, RCOR3, EPPK1, GNA14, CPSF2, SKIC8, MACF1, PPP2R1A, WDR74, NFIC, STRN3, HDAC3, EIF3E, BCLAF1, ESCO1, MLH1,
THRAP3, RBM28, EMSY, SNRPD3, GCFC2, EEF1A1, ESD, MIER1, TLK1, SPICE1, HADHA, ETV6, NR1H3, CHD8, RPL27, ABCF1, DPF2, HNRNPA0, RPS5, PHF12, TRIP12, CTNNB1, TCF12, XPO5, SFMBT1,
ERCC1, RPS9, HBA2, ARNT, ZMYM4, ARF4, PDLIM7, RACK1, LENG9, ILK, AKAP8, SUMO1, FIP1L1, CWC15, FEN1, SLC25A20, MED12, POLR2B, TIAL1, DDX46, ORC2, IKBIP, TMOD3, BLZF1, NUP133,
EIF3CL, HAUS3, RBBP4, GLYR1, PTBP3, BUB3, MRPS35, PHC2, PML, RPL12, H2BC3, ZMYND8, OBSL1, UBC, LDLRAP1, ZBP1, MCRS1, MLKL, RPS13, CDK1, MAP2K2, NRG1, KIF4A, H2AC13, DNAJA3,
GSPT1, CCDC121, H2BC18, SARS2, SERGEF, LINC02875, RBM22, PSMD12, SMCHD1, DYNLRB1, VIM, RPL13, STRN, NR2F6, DYNC2I1, PCLO, PKP3, H3-3A, VASP, CHERP, ACTL6A, EEF1A1P5, HMMR, SPATA22, AGO1,
TRIM28, KHDRBS1, TPX2, USP39, RPS12, H2AC7, PPARD, STRIP1, HSPA6, SRP54, GPATCH2L, TAF9, ZNF516, HSP90B1, PPP2CA, DDX21, GFI1B, EIF4A3, CPT1A, NOP56, STRN4, TRERF1, RBM4, SENP3, AKAP9,
COPA, SEH1L, ZC3H11A, EXOC2, GTPBP1, ILF3, STAG2, CLPB, NUP93, VPS37A, MSH2, POLDIP2, AFG2A, TAF15, DTYMK, SF3B4, SMPD4, U2SURP, BBX, RACGAP1, HAUS6, RPA2, ZNF300, CMAS, FAF1,
PES1, HNRNPAB, TDO2, TUFM, SMC2, PFDN2, RUVBL2, PDE4DIP, SUN2, ANP32A, ZNF280A, CDKN2AIP, INTS1, ORC3, SCD, PALD1, APPL1, PRKAR2A, DOCK1, UBN1, NIPBL, ERAL1, UBE2O, ACTR2, CCNB1,
TRAP1, PPAN, AQR, H2AC25, SFI1, GLCCI1, ANKRD12, TEDC2, CSNK2A2, SPZ1, PMM1, KIAA0408, MCCC2, ZNF326, IPO7, ITGB1, SART3, DDX6, SPTBN1, PRKCB, YBEY, TUBGCP2, AMBRA1, DHCR7, BCL3,
WDR33, CDC5L, RREB1, SYMPK, SLC16A3, MYBBP1A, ZNF609, RPL28, DCTN1, RPS4X, ARHGAP15, TIMM50, GTF2I, MRE11, RNF32-DT, YY1, EIF3H, SSUH2, MIDEAS, KRT14, CHEK1, KRT1, MYO15B, TCEAL1, NUMA1,
CHD4, NEDD8, ZBED1, SNAI1, GPS2, LRRC1, ZNF638, RPL3, MARK2, PNKP, NOSTRIN, SLC25A42, H2AC19, G3BP2, ECT2, SMARCA1, HSPH1, ARID1A, CRLF3, ANAPC7, BMP3, LRRC40, GATAD2A, SMARCE1, ACIN1,
CEBPZ, HAUS7, CDC23, NUCLEOLIN, OTUB1, HIP1R, NELFB, RPS6KA4, KIF27, HNRNPR, PUF60, RCOR2, SNRPA1, H2BC7, RCOR1, IQCB1, PSMD5, KRT222, CDC16, XPO6, SNRNP200, RUNX1, ARGLU1, VPS33B, MORF4L2,
HNRNPH2, EFTUD2, EIF3B, PCBP1, NASP, LMO7, EIF2D, POLG, RPL10A, HAUS1, TSG101, POLR3E, RRP12, HNRNPF, MRPL17, IKZF2, POLR2C, SNW1, HESX1, PLXDC2, LRPPRC, EIF5B, TUBGCP4, ATR, KANK2,
SF3A2, UBE2M, SNX12, ERCC6L, DOCK2, BTAF1, FAM9A, RPL19, PSMC6, USP48, SPEN, TUBB4B, BRD2, PPP1CB, ZBTB7C, PAK4, LIMS1, RPL29, MSH6, UBB, ATAD3A, PPM1D, PELP1, NUDT21, PCF11,
DDX19B, SAMD3, RASSF8, OLA1, GABPB2, CPNE3, ACADS, KPNA2, SNRPD1, IFFO2, ROCK2, RPSA, USP47, YBX1, SLC25A6, MPDZ, CRBN, EHD4, NPLOC4, MAIP1, ZBED4, BAHD1, SRGAP3, SNF8, SMARCAL1,
NPM1, POLR2E, BDH1, TRMT1L, BABAM1, PCNT, EIF4EBP3, EIF2S2, ZBTB2, S100A8, SSBP2, IMMT, IK, HUWE1, FYN, GAPDH, SIN3B, TP53, DDX1, NOTCH1, RFC2, FUBP1, MBD3, ODAD3, AR,
RPL23A, TERF1, SUPT4H1, NCOR1, MYO1B, C4orf17, H2BC15, NBPF15, PSMD3, AGGF1, THAP1, ARAP1, SMAD9, RTRAF, ZNF333, ITCH, BUB1, ANAPC1, RPS2, RPS18, TAL1, TADA3, ARHGAP29, THOC1, RUVBL1,
HTATSF1, MOB4, SRSF4, ZNF521, BYSL, COPS6, SHOC2, TACC1, IFI35, ARHGEF2, DYNC1H1, SSBP3, MPO, H3C2, PSMD11, VPS36, FASN, DDX42, NUP205, ZRANB2, LTF, ERH, MLF2, POGZ, PRPF3,
GTF3C5, VPS35, TRIM39, MATR3, BRD4, AP3B1, SCYL2, PRIM2, PPP1CC, BZW2, UNKL, AHNAK, PLEC, POLD1, PRP4K, TMED2, NUP85, DRG1, PEX7, TMED1, H2BC26, UBE3C, TANC2, MTA2, PRDM1,
ARHGEF1, NR1H2, NR2E1, TMED10, SND1, GPD2, AFG3L2, YBX3, TNRC18, RBBP5, FANCD2, HNRNPA3, RBM45, TLK2, L3MBTL3, SNAI2, SPATA24, FYCO1, MASTL, TUBA1C, INTS5, CKAP5, UCHL5, H1-2, BID,
TUBB1, CFAP100, DDX47, POLR2H, KIF21A, BCL7C, NAT10, UTP4, CNOT3, SRSF3, DHX57, HIC2, CPSF4, IMPA1, ALB, RANGAP1, NDUFS1, EXOC3, TNNT2, PIK3R4, EIF3G, KPNA6, HTR4, SRSF11, TUBA4A,
MED16, DDX39A, ANP32B, PALS1, BCAT1, SRRM2, TP53BP1, GNAS, ITGB3BP, RNF10, DDX27, AGPAT5, DNM1L, BLM, TRMT61A, BAZ1B, MYH10, RASSF1, ZNF687, SET, HNRNPU, ESR1, ZNF592, SMAD6, PGAP1,
RPRD1A, NBN, NCAPD2, TNFAIP1, GOLGB1, GULP1, USP34, SNAPC4, SNX2, BCL11A, RNF168, RPA1, ESCO2, PIP, CBX5, IPO9, NF1, RNF2, ZNF829, DNAJB6, HNRNPD, ALYREF, COPB1, NECAB2, KLHDC4,
NF2, STAT3, H2BC14, IGFBP4, KRT6A, USP9X, RPS6KB2, TUBB3, TCP1, EPAS1, EXOC5, OBI1, RBSN, RFC3, TXNDC5, XRCC6, EPS8L2, CIZ1, RPS11, PARP4, SRSF5, SRSF7, BRCA2, METTL13
